Organism: Gallus gallus
Source: Gene Ontology annotations
Aspect: biological process
Evidence codes: IEA electronic annotation

Genes annotated directly: involved in, IEA (5):
- NIPBLZ (NIPBL cohesin loading factor Z)
- PCBP2 (poly(rC) binding protein 2)
- BRD2 (bromodomain containing 2)
- NIPBL (NIPBL cohesin loading factor)
- CTCF (CCCTC-binding factor)

GO term: chromatin looping
A chromatin organization process that starts with the loading of an extrusion motor (by an SMC family complex) onto the chromatin, followed by chromatin extrusion that stops at loop anchoring sites on the chromosome.
Identifier: GO:0140588
Synonyms: chromatin loop assembly; DNA loop extrusion
Parent terms: is a chromatin organization
